# PDK1 (pyruvate dehydrogenase kinase 1)

Organism: Homo sapiens
Source: KEA3, HIPPIE library
Content: binding partners from HIPPIE

Interacting proteins (279):
AARS2, AASS, ABHD10, ACAA2, ACAD9, ACADM, ACADSB, ACADVL, ACAT1, ACO2, ACOT1, ACOT2, ACOT9, AFG3L2, AK3, AK4, AKT1, AKT2, AKT3, ALAS1, ALDH18A1, ALDH1B1, ALDH2, ALDH4A1, ANGEL2,
APLNR, ARNT, ATG4A, ATP5F1B, ATP5F1C, ATP5F1D, ATP5PB, ATP5PD, ATP5PF, ATP5PO, ATPAF1, ATPAF2, BCKDHA, BCKDHB, BRCA2, C8orf82, CARS2, CBFA2T3, CCDC93, CELF2, CLPP, CLPX, COG4, COL4A5, COQ5,
COX4I1, COX5B, CRBN, DAP3, DARS2, DENR, DHTKD1, DLAT, DLST, DUT, ECH1, ECHS1, ECI2, EGFR, ELAC2, EPAS1, ERAL1, ETFA, ETFB, FGFR1, FOXD4, GATB, GATC, GFM1, GLRX5,
GLS, GLUD1, GRSF1, GTPBP3, GUF1, HADHA, HAGH, HARS2, HIBCH, HIF1A, HINT2, HLA-B, HMGN1, HSCB, HSD17B10, HSDL2, IARS2, IBA57, IDH3A, IDH3B, ILK, ILKAP, ISCA1, ISCU, ITGB3,
KAT2B, LAMP3, LAMTOR5, LARS2, LETM1, LONP1, LRPPRC, LYPLAL1, LYRM4, LYRM7, MALSU1, ME2, MKNK1, MMAB, MMUT, MRM3, MRPL1, MRPL10, MRPL12, MRPL13, MRPL14, MRPL15, MRPL21, MRPL24, MRPL27,
MRPL28, MRPL3, MRPL32, MRPL37, MRPL38, MRPL39, MRPL4, MRPL40, MRPL41, MRPL43, MRPL44, MRPL49, MRPL50, MRPL53, MRPL58, MRPS10, MRPS11, MRPS14, MRPS16, MRPS2, MRPS22, MRPS23, MRPS24, MRPS25, MRPS26,
MRPS27, MRPS31, MRPS33, MRPS34, MRPS35, MRPS5, MRPS6, MRPS7, MRPS9, MTHFD1L, MTHFD2, MTIF2, MTNAP1, MTOR, MTRF1L, MYH1, NDUFA12, NDUFA2, NDUFA5, NDUFA7, NDUFA9, NDUFAF1, NDUFAF3, NDUFAF5, NDUFS2,
NDUFS4, NDUFS5, NDUFS6, NDUFS7, NDUFV1, NDUFV2, NECTIN3, NFS1, NME4, NRBP2, NRDC, NSFL1C, NT5DC2, NT5DC3, NUDT19, OAT, OGDH, OXCT1, OXSM, PDE12, PDHA1, PDHB, PDHX, PDK1, PDK2,
PDK3, PDK4, PDP1, PDPK1, PDPR, PIK3CA, PIK3CB, PIK3CD, PIK3CG, PIK3R1, PIK3R2, PIK3R3, PKN1, PKN2, PMPCA, PMPCB, PNPT1, POLDIP2, POLG, PPA2, PPIF, PRDX3, PREPL, PRKCZ, PTCD1,
PTCD3, PTPN6, PYCR1, PYCR2, PYURF, QRSL1, RALGDS, RASSF8, RHOXF2, RIMS1, ROCK1, RPS6KB1, RPTOR, RTN4IP1, SGK1, SGK3, SHMT2, SIRT3, SLC18A1, SLIRP, SOS1, SPG7, SPRY4, SRC, SRCAP,
SSBP1, STXBP2, SUCLA2, SUCLG1, SUCLG2, SUPV3L1, SYK, SYNM, TACO1, TARS2, THEM4, THNSL1, TIMM13, TIMM44, TNK2, TRMT11, TRMT5, TRMT61B, TSFM, UQCC1, UQCC2, USP4, VARS2, VKORC1, WARS2,
XRCC6, YARS2, YWHAQ, ZNFX1
